Sebaceous Adenocarcinoma
Homo sapiens, Harmonizome dataset DisGeNET Gene-Disease Associations

Link: https://www.disgenet.org/browser/0/1/0/C0206684
Set type: disease
Association: gene-disease associations curated from genetic association studies
Measurement: genetic association by data aggregation from genome-wide association and other genetic association studies

Genes (36):
- AR (androgen receptor)
- BAG3 (BAG cochaperone 3)
- BCL2 (BCL2 apoptosis regulator)
- BRCA1 (BRCA1 DNA repair associated)
- CCNE1 (cyclin E1)
- CD274 (CD274 molecule)
- CD44 (CD44 molecule (IN blood group))
- CDKN1A (cyclin dependent kinase inhibitor 1A)
- CDKN2A (cyclin dependent kinase inhibitor 2A)
- CTNNB1 (catenin beta 1)
- EGFR (epidermal growth factor receptor)
- ERBB2 (erb-b2 receptor tyrosine kinase 2)
- EZH2 (enhancer of zeste 2 polycomb repressive complex 2 subunit)
- F13A1 (coagulation factor XIII A chain)
- FGFR2 (fibroblast growth factor receptor 2)
- FHIT (fragile histidine triad diadenosine triphosphatase)
- GATA3 (GATA binding protein 3)
- GLI2 (GLI family zinc finger 2)
- KRAS (KRas proto-oncogene, GTPase)
- KRT20 (keratin 20)
- MLH1 (mutL homolog 1)
- MSH2 (mutS homolog 2)
- MSH6 (mutS homolog 6)
- MUTYH (mutY DNA glycosylase)
- NRAS (NRAS proto-oncogene, GTPase)
- PDCD1LG2 (programmed cell death 1 ligand 2)
- PIK3CA (phosphatidylinositol-4,5-bisphosphate 3-kinase catalytic subunit alpha)
- PLIN2 (perilipin 2)
- PTCH1 (patched 1)
- PTEN (phosphatase and tensin homolog)
- SLC12A9 (solute carrier family 12 member 9)
- TP53 (tumor protein p53)
- VEGFA (vascular endothelial growth factor A)
- WWOX (WW domain containing oxidoreductase)
- ZEB1 (zinc finger E-box binding homeobox 1)
- ZNF750 (zinc finger protein 750)
